# larval hindgut imaginal ring

Organism: Drosophila melanogaster
Source: FlyBase phenotype annotations (phenotypic class, or the anatomical structure affected)

Ring of imaginal tissue located at the anterior region of the embryonic/larval hindgut, posterior to where the Malpighian tubules join the hindgut, from which the adult hindgut forms. The hindgut imaginal ring cells are densely clustered, appear immature and have little cytoplasm (Murakami and Shiotsuki, 2001).

Genes whose perturbation gives this phenotype (3):
- ida (imaginal discs arrested): ida<Δ107> PMID:11870214
- mr (morula): mr<unspecified> PMID:9342047
- mxc (multi sex combs): mxc<22a-6> PMID:9691040

Identifier: FBbt:00001840
Parent terms: is a imaginal ring; is a posterior ectoderm derivative; is a gut section; part of embryonic/larval hindgut
